GO term: type 8 metabotropic glutamate receptor binding
Species: Rattus norvegicus
Database: Gene Ontology annotations
Description: Binding to a type 8 metabotropic glutamate receptor.
Identifier: GO:0031805
Parent terms: is a G protein-coupled glutamate receptor binding
Aspect: molecular function
Evidence codes: ISO sequence orthology

Shown not to apply (1):
- Prnp (prion protein): enables, ISO
